Organism: Homo sapiens
Source: miEAA, miRTarBase mature

microRNAs (35):
- hsa-miR-30c-5p
- hsa-miR-4740-3p
- hsa-miR-4722-3p
- hsa-miR-599
- hsa-miR-431-5p
- hsa-miR-502-3p
- hsa-miR-6506-5p
- hsa-miR-24-3p
- hsa-miR-4468
- hsa-miR-619-5p
- hsa-miR-653-3p
- hsa-miR-6747-3p
- hsa-miR-5704
- hsa-miR-5571-3p
- hsa-miR-26b-5p
- hsa-miR-224-5p
- hsa-miR-4284
- hsa-miR-3161
- hsa-miR-6814-5p
- hsa-miR-5571-5p
- hsa-miR-4279
- hsa-miR-657
- hsa-miR-501-3p
- hsa-miR-3691-3p
- hsa-miR-6778-3p
- hsa-miR-15a-3p
- hsa-miR-4717-5p
- hsa-miR-5089-5p
- hsa-miR-511-5p
- hsa-miR-150-5p
- hsa-miR-4666a-5p
- hsa-miR-329-5p
- hsa-miR-3934-5p
- hsa-miR-1976
- hsa-miR-6727-3p

microRNA set: RBM3
